negative regulation of skeletal muscle tissue growth
Canis lupus familiaris, Gene Ontology annotations

Any process that stops, prevents, or reduces the frequency, rate or extent of skeletal muscle growth.

Identifier: GO:0048632
Synonyms: down regulation of skeletal muscle growth; down-regulation of skeletal muscle growth; downregulation of skeletal muscle growth
Parent terms: is a regulation of skeletal muscle tissue growth; is a negative regulation of developmental growth
Regulates: negatively regulates skeletal muscle tissue growth
Aspect: biological process
Evidence codes: IEA electronic annotation

Genes annotated directly (1):
- MSTN (myostatin): involved in, IEA
